Organism: Mus musculus
Source: Rat Genome Database disease ontology annotations
Evidence codes: IAGP association of genotype and phenotype; ISO sequence orthology

Genes annotated directly (24):
- Afg3l2 (AFG3-like AAA ATPase 2): ISO from CTD PMID:25401298
- Atn1 (atrophin 1): ISO from CTD PMID:10814707
- Cln3 (CLN3 lysosomal/endosomal transmembrane protein, battenin): ISO from ClinVar
- Cln5 (ceroid-lipofuscinosis, neuronal 5): ISO from ClinVar PMID:18414213
- Cln6 (ceroid-lipofuscinosis, neuronal 6): ISO from CTD PMID:25401298
- Cstb (cystatin B): ISO from ClinVar PMID:15329070; ISO from ClinVar PMID:15483648
- Dnajc5 (DnaJ heat shock protein family (Hsp40) member C5): ISO from ClinVar PMID:25741868
- Epm2a: ISO from ClinVar PMID:10932264; ISO from CTD PMID:25401298; ISO PMID:9771710
- Fbxl3 (F-box and leucine-rich repeat protein 3): ISO from ClinVar PMID:18414213
- Gosr2 (golgi SNAP receptor complex member 2): ISO from CTD; ISO from ClinVar PMID:16199547; ISO from ClinVar PMID:28492532
- Kcnc1 (potassium voltage gated channel, Shaw-related subfamily, member 1): ISO from CTD PMID:25401298; ISO from ClinVar PMID:25401298
- Kctd7 (potassium channel tetramerisation domain containing 7): ISO from ClinVar PMID:16199547
- Neu1 (neuraminidase 1): ISO from CTD PMID:25401298
- Nhlrc1 (NHL repeat containing 1): ISO from CTD PMID:25401298
- Optn (optineurin): ISO PMID:22318854
- Prickle1 (prickle planar cell polarity protein 1): ISO from ClinVar PMID:17576681; ISO from ClinVar PMID:18414213
- Prickle2 (prickle planar cell polarity protein 2): ISO from ClinVar PMID:25741868
- Prnp (prion protein): ISO from CTD PMID:25401298
- Sacs (sacsin): ISO from CTD PMID:25401298
- Scarb2 (scavenger receptor class B, member 2): IAGP from MouseDO; ISO from ClinVar PMID:15364701; ISO from ClinVar PMID:16199547
- Serpini1 (serine (or cysteine) peptidase inhibitor, clade I, member 1): ISO from CTD PMID:25401298
- Tbc1d24 (TBC1 domain family, member 24): ISO from CTD PMID:25401298; ISO from ClinVar PMID:25401298
- Tpp1 (tripeptidyl peptidase I): ISO from ClinVar
- Tsc1 (TSC complex subunit 1): ISO from CTD PMID:17484760

Genes annotated directly: ISO from CTD (4):
Cers1, Chd2, Lmnb2, Prdm8

Further genes annotated to more specific terms (20):
- mt-Ti (tRNA isoleucine, mitochondrial)
- mt-Tk (tRNA lysine, mitochondrial)
- mt-Tl1 (tRNA leucine 1, mitochondrial)
- mt-Tf (tRNA phenylalanine, mitochondrial)
- mt-Ts1 (tRNA serine 1, mitochondrial)
- Twnk (twinkle mtDNA helicase)
- Sema6b (sema domain, transmembrane domain (TM), and cytoplasmic domain, (semaphorin) 6B)
- Asah1 (N-acylsphingosine amidohydrolase 1)
- Kcnh8 (potassium voltage-gated channel, subfamily H (eag-related), member 8)
- mt-Tr (tRNA arginine, mitochondrial)
- Il1a (interleukin 1 alpha)
- mt-Th (tRNA histidine, mitochondrial)
- mt-Tp (tRNA proline, mitochondrial)
- mt-Ts2 (tRNA serine 2, mitochondrial)
- Il1b (interleukin 1 beta)
- Slc7a6os (solute carrier family 7, member 6 opposite strand)
- Polg (polymerase (DNA directed), gamma)
- Abca2 (ATP-binding cassette, sub-family A member 2)
- Fbn2 (fibrillin 2)
- mt-Cytb (cytochrome b, mitochondrial)

Disease: progressive myoclonus epilepsy
A variable age at onset electroclinical syndrome characterized by a relentlessly progressive disease course until death.
Identifier: DOID:891
Synonyms: atypical inclusion body disease; atypical inclusion-body diseases; Biotin-Responsive Encephalopathies; Biotin Responsive Encephalopathy; Familial Progressive Myoclonic Epilepsy; May White syndrome
Parent terms: is a variable age at onset electroclinical syndrome; is a Myoclonic Epilepsies
Child terms with annotated genes: dentatorubral-pallidoluysian atrophy (1); sensory ataxic neuropathy, dysarthria, and ophthalmoparesis (5); progressive myoclonus epilepsy 4 (2); progressive myoclonus epilepsy 10 (1); progressive myoclonus epilepsy 3 (1); progressive myoclonus epilepsy 7 (1); progressive myoclonus epilepsy 6 (1); progressive myoclonus epilepsy 9 (1); progressive myoclonus epilepsy 8 (1); spinal muscular atrophy with progressive myoclonic epilepsy (1); MERRF Syndrome (12); Lafora disease (2); Unverricht-Lundborg syndrome (2); Progressive Myoclonus Epilepsy 12 (1); Progressive Myoclonus Epilepsy 11 (1); progressive myoclonus epilepsy 5 (3)
